Organism: Homo sapiens
Source: GenCC gene-disease validity submissions

Genes (1):
- SOD1 (superoxide dismutase 1): limited (autosomal recessive, Ambry Genetics); strong (autosomal recessive, Labcorp Genetics (formerly Invitae)) PMID:31314961 PMID:31332433

Disease: spastic tetraplegia and axial hypotonia, progressive
Identifier: MONDO:0032828
